Relations of Homo sapiens KATNB1 in MSigDB transcription factor motif sets, through Pathway Commons

KATNB1 has its expression controlled by ELK1; MAF; NKX2-1; PAX4; TEAD1.